# cholesterol efflux

Organism: Bos taurus
Source: Gene Ontology annotations
Aspect: biological process
Evidence codes: IBA biological aspect of ancestor; IEA electronic annotation; ISS sequence or structural similarity

The directed movement of cholesterol, cholest-5-en-3-beta-ol, out of a cell or organelle.

Genes annotated directly (7):
- ABCG5 (ATP binding cassette subfamily G member 5): involved in, IBA
- APOA1 (apolipoprotein A1): involved in, IEA; IBA
- APOA4 (apolipoprotein A4): involved in, IBA; IEA
- APOE (apolipoprotein E): involved in, IBA; IEA; ISS
- NPC2 (NPC intracellular cholesterol transporter 2): involved in, IEA; ISS; IBA
- SCARB1 (scavenger receptor class B member 1): involved in, IBA; IEA
- SOAT2 (sterol O-acyltransferase 2): involved in, IBA; IEA

Genes annotated directly: involved in, IEA (8):
ABCA1, ABCA5, ABCA7, ABCG1, ABCG4, APOA2, NPC1, TSKU

Identifier: GO:0033344
Synonyms: cholesterol export
Parent terms: is a cholesterol transport
